Gene list: Regulation of Neuron Projection Development (GO:0010975)
Species: Homo sapiens
Database: Enrichr library GO Biological Process 2026
Set type: genes annotated to a Gene Ontology biological process
Resource: http://www.geneontology.org/

Genes (179):
CBFA2T2, ABL2, FRMD7, ABI2, ALKAL2, SETX, INS, EPHA4, PLPPR5, RAPGEF2, APOE, MAGI2, PTK6, NTRK1, GAK, MARK2, RAPGEF1, PTPRO, ARHGAP33, RTN4RL1, PAK3, MT3, SEMA3A, EPHA3, KNDC1,
PSEN1, S100A9, GFI1, ULK4, PTPRS, APBB1, FUT9, STX1B, CAMK1D, SCARB2, PTN, ITGA6, RAP1A, CCDC88A, CAMSAP2, NTNG2, NPTN, PRAG1, NDNF, PRKD1, PLK5, RETREG3, CAMK1, KIDINS220, HDAC2,
DAB2IP, CDK5, NDEL1, TRPV4, ZNF804A, MDK, DDR1, DMD, AKT1, ALKAL1, ARC, NTRK2, PTK2B, EFNB2, GSK3A, RYK, KIF13B, MYLIP, TOX, ATP1B2, PLXNB2, RUFY3, LYN, MINAR1, PLA2G3,
CTNNA2, GPC2, DDR2, DPYSL3, TANC2, SHANK3, ITM2C, BRSK1, PTK7, LPAR1, PAK2, MARK1, DCC, CDKL5, CRMP1, WNT3A, STMN2, RET, KANK1, STYXL1, ZDHHC15, CAMK2G, GSK3B, EPHB3, CDK5R1,
FBXO38, KIF1A, CX3CL1, AVIL, SERPINI1, CFL1, SCN1B, NDRG4, DENND5A, SPOCK1, TWF1, ARHGAP44, PAQR3, MAG, RAB29, SEZ6, KIF21A, SCARF1, PDLIM5, MYCBP2, LRRC4C, CHN1, NTNG1, P3H1, TENM3,
ARSB, TWF2, MFSD2A, PAK1, ABI3, RTN4IP1, SNX3, FES, LRRC7, BCL11A, STMN3, CAMK2B, LRRK2, FZD1, LTK, TSKU, WNT5A, ARF6, CIB1, ARHGAP32, EP300, KIF26A, MBOAT1, DBN1, TBR1,
LZTS3, RELN, SIPA1L1, YTHDF1, CSMD3, FKBP4, NTRK3, SRCIN1, ACAP3, RTN4R, IL1RAPL1, FBXO7, BDNF, PRKCI, ADCY6, ARHGAP35, RAB17, PTPN9, RIT2, BRSK2, BAG5, PPFIA2, ACP4, RTN4RL2, NOVA2,
PLXNB3, NCS1, ZNF365, PTEN
